ZFYVE27 (Homo sapiens): relations recorded in curated interaction databases

ZFYVE27 interacts with ACACB (BioGRID) [PMID 33961781]; ACP2 (IntAct/BioGRID) [PMID 28514442]; APOB (IntAct/BioGRID) [PMID 28514442, 33961781]; APP (BioGRID) [PMID 21832049]; ATL1 (IntAct) [PMID 23969831]; ATL2 (IntAct) [PMID 23969831]; ATL3 (IntAct) [PMID 23969831]; ATP2A1 (BioGRID) [PMID 34079125]; ATP5F1A (IntAct/BioGRID) [PMID 28514442, 33961781]; ATP5F1B (IntAct/BioGRID) [PMID 28514442, 33961781]; ATP5F1C (IntAct/BioGRID) [PMID 28514442]; ATP5IF1 (BioGRID) [PMID 33961781]; ATP5PB (IntAct/BioGRID) [PMID 28514442, 33961781]; ATP5PD (IntAct/BioGRID) [PMID 28514442]; CCT3 (IntAct) [PMID 19289470]; CCT4 (IntAct) [PMID 19289470]; CCT5 (IntAct) [PMID 19289470]; CUL3 (BioGRID) [PMID 35563538]; DERL1 (BioGRID) [PMID 34079125]; DHX16 (BioGRID) [PMID 33961781]; ENTR1 (IntAct/BioGRID) [PMID 28514442, 33961781]; FHIP2A (IntAct) [PMID 34882091]; FKBP8 (IntAct) [PMID 17082457, 18459960]; GIMAP1 (IntAct/BioGRID) [PMID 32296183]; GIMAP5 (IntAct/BioGRID) [PMID 32296183].
ZFYVE27 interacts with GOLGA5 (IntAct/BioGRID) [PMID 28514442, 33961781]; GPR17 (BioGRID) [PMID 33961781]; HNRNPH1 (BioGRID) [PMID 26760575]; HSD3B7 (BioGRID) [PMID 34079125]; IER3IP1 (IntAct/BioGRID) [PMID 32296183]; LNPK (BioGRID) [PMID 34079125]; LRRC59 (BioGRID) [PMID 34079125]; MOSPD2 (IntAct/BioGRID) [PMID 28514442, 33961781]; MT-ATP8 (IntAct/BioGRID) [PMID 28514442, 33961781]; NUMA1 (IntAct/BioGRID) [PMID 30021884]; ORMDL1 (IntAct/BioGRID) [PMID 32296183]; OTOP3 (IntAct/BioGRID) [PMID 32296183]; PIP4P2 (IntAct/BioGRID) [PMID 32296183]; PLXDC2 (IntAct/BioGRID) [PMID 28514442, 33961781]; PSMD11 (IntAct/BioGRID) [PMID 28514442]; PXN (BIND) [PMID 15163412]; RAB11A (IntAct) [PMID 17082457]; RAB2A (IntAct/BioGRID) [PMID 28514442]; RAB7A (IntAct/DIP/BioGRID) [PMID 25855459, 34432599]; REEP1 (IntAct) [PMID 23969831]; REEP5 (IntAct/BioGRID) [PMID 23969831, 34079125]; RNF123 (BioGRID) [PMID 29676528]; RPN2 (BioGRID) [PMID 34079125]; SACM1L (IntAct/BioGRID) [PMID 32296183]; SAR1A (BioGRID) [PMID 35844135].
ZFYVE27 interacts with SEC22A (IntAct/BioGRID) [PMID 32296183]; SEC62 (BioGRID) [PMID 33961781, 34079125]; SLC19A2 (IntAct/BioGRID) [PMID 28514442, 33961781]; SLC30A8 (IntAct/BioGRID) [PMID 32296183]; SLC66A2 (IntAct/BioGRID) [PMID 32296183]; SLC7A2 (IntAct/BioGRID) [PMID 28514442, 33961781]; SPAST (IntAct) [PMID 23969831]; STX7 (IntAct/BioGRID) [PMID 32296183]; SYNGR2 (IntAct/BioGRID) [PMID 28514442]; TMEM128 (IntAct/BioGRID) [PMID 32296183]; TMEM14C (IntAct/BioGRID) [PMID 32296183]; TMEM184B (IntAct/BioGRID) [PMID 28514442]; TMEM243 (IntAct/BioGRID) [PMID 32296183]; TMEM65 (IntAct/BioGRID) [PMID 32296183]; TMT1A (BioGRID) [PMID 34079125]; TNFSF18 (BioGRID) [PMID 33961781]; TRIM67 (BioGRID) [PMID 36215168]; TSPAN15 (BioGRID) [PMID 33961781]; TSPAN2 (IntAct/BioGRID) [PMID 32296183]; VAPA (IntAct/BioGRID) [PMID 19289470, 28514442, 33961781, 35271311]; VAPB (IntAct) [PMID 19289470]; YES1 (BioGRID) [PMID 33961781]; YIF1A (IntAct/BioGRID) [PMID 32296183]; ZFAND2B (IntAct/BioGRID) [PMID 28514442, 33961781].
ZFYVE27 is in a complex with ATL1 (CORUM) [PMID 24668814]; ATL2 (CORUM) [PMID 23969831]; ATL3 (CORUM) [PMID 23969831]; KIF5A (CORUM) [PMID 21976701]; KIF5B (CORUM) [PMID 21976701]; KIF5C (CORUM) [PMID 21976701]; RAB11A (CORUM) [PMID 21976701]; RAB11B (CORUM) [PMID 21976701]; REEP1 (CORUM) [PMID 24668814]; REEP5 (CORUM) [PMID 24668814]; RTN3 (CORUM) [PMID 21976701]; SPAST (CORUM) [PMID 16826525]; SURF4 (CORUM) [PMID 21976701]; VAPA (CORUM) [PMID 24668814]; VAPB (CORUM) [PMID 21976701].